Organism: Homo sapiens
Source: TFLink, small- and large-scale evidence (part 2 of 5)

Targets, continued:
CTNND1, CTNND2, CTNS, CTPS1, CTPS2, CTR9, CTSA, CTSB, CTSC, CTSD, CTSE, CTSF, CTSG, CTSH, CTSK, CTSL, CTSO, CTSS, CTSV, CTSZ, CTTN, CTTNBP2, CTTNBP2NL, CTU1, CTU2,
CTXN1, CTXN2, CTXND2, CUBN, CUEDC1, CUEDC2, CUL1, CUL2, CUL3, CUL4A, CUL4B, CUL5, CUL7, CUL9, CUTA, CUTC, CUX1, CUX2, CWC15, CWC22, CWC25, CWC27, CWF19L1, CWF19L2, CWH43,
CX3CL1, CX3CR1, CXADR, CXCL1, CXCL10, CXCL11, CXCL16, CXCL2, CXCL3, CXCR2, CXCR3, CXCR4, CXCR5, CXCR6, CXorf38, CXorf58, CXXC1, CXXC4, CXXC5, CYB561, CYB561A3, CYB561D1, CYB561D2, CYB5A, CYB5B,
CYB5D1, CYB5D2, CYB5R1, CYB5R2, CYB5R3, CYB5R4, CYB5R5, CYBA, CYBC1, CYBRD1, CYC1, CYCS, CYFIP1, CYFIP2, CYGB, CYLD, CYP19A1, CYP1A1, CYP1B1, CYP20A1, CYP24A1, CYP26A1, CYP26B1, CYP27A1, CYP27B1,
CYP27C1, CYP2D7, CYP2E1, CYP2J2, CYP2R1, CYP2S1, CYP2U1, CYP39A1, CYP3A4, CYP3A5, CYP3A7, CYP46A1, CYP4B1, CYP4F11, CYP4F12, CYP4F3, CYP4F8, CYP4V2, CYP51A1, CYP7B1, CYREN, CYRIA, CYRIB, CYSLTR1, CYSRT1,
CYSTM1, CYTH1, CYTH2, CYTH3, CYTH4, CYTIP, CZIB, D2HGDH, DAAM1, DAAM2, DAB1, DAB2, DAB2IP, DACH1, DACT1, DACT3, DAD1, DAG1, DAGLA, DAGLB, DALRD3, DAND5, DAP, DAP3, DAPK1,
DAPK2, DAPK3, DAPL1, DAPP1, DARS1, DARS2, DAW1, DAXX, DAZAP1, DAZAP2, DBF4, DBF4B, DBI, DBN1, DBNDD1, DBNDD2, DBNL, DBP, DBR1, DBT, DBX2, DCAF1, DCAF10, DCAF11, DCAF12,
DCAF13, DCAF15, DCAF16, DCAF17, DCAF4, DCAF5, DCAF6, DCAF7, DCAF8, DCAKD, DCBLD1, DCBLD2, DCDC2, DCDC2B, DCHS2, DCK, DCLK1, DCLK2, DCLRE1A, DCLRE1B, DCLRE1C, DCP1A, DCP1B, DCP2, DCPH1,
DCPS, DCST2, DCSTAMP, DCT, DCTD, DCTN1, DCTN2, DCTN3, DCTN4, DCTN5, DCTN6, DCTPP1, DCUN1D1, DCUN1D2, DCUN1D3, DCUN1D4, DCUN1D5, DCXR, DDA1, DDAH1, DDAH2, DDB1, DDB2, DDHD1, DDHD2,
DDI2, DDIAS, DDIT3, DDIT4, DDIT4L, DDN, DDO, DDOST, DDR1, DDR2, DDRGK1, DDX1, DDX10, DDX11, DDX17, DDX18, DDX19A, DDX19B, DDX20, DDX21, DDX23, DDX24, DDX25, DDX27, DDX28,
DDX31, DDX39A, DDX39B, DDX3X, DDX3Y, DDX4, DDX41, DDX42, DDX43, DDX46, DDX47, DDX49, DDX5, DDX50, DDX51, DDX52, DDX54, DDX55, DDX56, DDX59, DDX6, DDX60, DDX60L, DEAF1, DECR1,
DECR2, DEDD, DEDD2, DEF6, DEF8, DEFB1, DEFB108B, DEFB124, DEFB135, DEGS1, DEGS2, DEK, DELE1, DELEC1, DEMA1, DENND10, DENND11, DENND1A, DENND1B, DENND1C, DENND2A, DENND2B, DENND2C, DENND2D, DENND3,
DENND4A, DENND4B, DENND4C, DENND5A, DENND5B, DENND6A, DENND6B, DENR, DEPDC1, DEPDC1B, DEPDC4, DEPDC5, DEPDC7, DEPP1, DEPTOR, DERA, DERL1, DERL2, DERL3, DERPC, DES, DESI1, DESI2, DET1, DEUP1,
DEXI, DFFA, DFFB, DGAT1, DGAT2, DGCR2, DGCR6L, DGCR8, DGKA, DGKB, DGKD, DGKE, DGKG, DGKH, DGKI, DGKQ, DGKZ, DGLUCY, DGUOK, DHCR24, DHCR7, DHDDS, DHDH, DHFR, DHFR2,
DHODH, DHPS, DHRS1, DHRS11, DHRS12, DHRS13, DHRS2, DHRS3, DHRS4, DHRS4L2, DHRS7, DHRS7B, DHRS9, DHRSX, DHTKD1, DHX15, DHX16, DHX29, DHX30, DHX32, DHX33, DHX34, DHX35, DHX36, DHX37,
DHX38, DHX40, DHX57, DHX58, DHX8, DHX9, DIABLO, DIAPH1, DIAPH2, DIAPH3, DICER1, DIDO1, DIMT1, DIO1, DIO2, DIP2A, DIP2B, DIP2C, DIPK1A, DIPK1B, DIPK1C, DIPK2A, DIRAS2, DIS3, DIS3L,
DIS3L2, DISC1, DISP1, DISP2, DISP3, DIXDC1, DKC1, DKFZp434P228, DKK1, DKK2, DKK3, DKK4, DKKL1, DLAT, DLC1, DLD, DLEC1, DLEU1, DLEU7, DLG1, DLG2, DLG3, DLG4, DLG5, DLGAP1,
DLGAP4, DLGAP5, DLK2, DLL1, DLL3, DLL4, DLST, DLX1, DLX2, DLX3, DLX4, DLX6, DMAC2, DMAC2L, DMAP1, DMC1, DMD, DMGDH, DMKN, DMPK, DMRT2, DMTF1, DMTN, DMWD, DMXL1,
DMXL2, DNA2, DNAAF1, DNAAF10, DNAAF11, DNAAF19, DNAAF2, DNAAF3, DNAAF4, DNAAF5, DNAAF6, DNAAF8, DNAAF9, DNAH10, DNAH10OS, DNAH11, DNAH12, DNAH14, DNAH17, DNAH2, DNAH3, DNAH6, DNAH7, DNAH9, DNAI1,
DNAI3, DNAI4, DNAI7, DNAJA1, DNAJA2, DNAJA3, DNAJB1, DNAJB11, DNAJB12, DNAJB13, DNAJB14, DNAJB2, DNAJB4, DNAJB5, DNAJB6, DNAJB8, DNAJB9, DNAJC1, DNAJC10, DNAJC11, DNAJC12, DNAJC13, DNAJC14, DNAJC15, DNAJC16,
DNAJC17, DNAJC18, DNAJC19, DNAJC2, DNAJC21, DNAJC22, DNAJC24, DNAJC25, DNAJC25-GNG10, DNAJC27, DNAJC28, DNAJC3, DNAJC30, DNAJC4, DNAJC5, DNAJC6, DNAJC7, DNAJC8, DNAJC9, DNAL1, DNAL4, DNALI1, DNASE1, DNASE1L1, DNASE1L2,
DNASE1L3, DNASE2, DNER, DNLZ, DNM1, DNM1L, DNM2, DNM3, DNMBP, DNMT1, DNMT3A, DNMT3B, DNPEP, DNPH1, DNTTIP1, DNTTIP2, DOC2A, DOCK1, DOCK10, DOCK11, DOCK2, DOCK3, DOCK4, DOCK5, DOCK6,
DOCK7, DOCK8, DOCK9, DOHH, DOK1, DOK3, DOK4, DOK6, DOK7, DOLK, DOLPP1, DONSON, DOP1A, DOP1B, DORIP1, DOT1L, DPAGT1, DPCD, DPEP1, DPEP2, DPF1, DPF2, DPF3, DPH1, DPH2,
DPH3, DPH5, DPH6, DPH7, DPM1, DPM2, DPM3, DPP10, DPP3, DPP4, DPP7, DPP8, DPP9, DPPA2, DPY19L1, DPY19L2, DPY19L3, DPY19L4, DPY30, DPYD, DPYS, DPYSL2, DPYSL3, DPYSL5, DQX1,
DR1, DRAM1, DRAM2, DRAP1, DRC1, DRC10, DRC12, DRC2, DRC3, DRC4, DRC5, DRC7, DRC8, DRC9, DRD1, DRD3, DRG1, DRG2, DROSHA, DSC2, DSC3, DSCAML1, DSCC1, DSCR4, DSCR8,
DSE, DSG2, DSN1, DSP, DST, DSTN, DSTYK, DTD1, DTD2, DTHD1, DTL, DTNA, DTNB, DTNBP1, DTWD1, DTWD2, DTX1, DTX2, DTX3, DTX3L, DTX4, DTYMK, DUS1L, DUS2, DUS3L,
DUS4L, DUSP1, DUSP10, DUSP11, DUSP12, DUSP13B, DUSP14, DUSP15, DUSP16, DUSP18, DUSP19, DUSP2, DUSP22, DUSP23, DUSP28, DUSP29, DUSP3, DUSP4, DUSP5, DUSP6, DUSP7, DUSP8, DUSP9, DUT, DVL1,
DVL2, DVL3, DXO, DYM, DYNC1H1, DYNC1I1, DYNC1I2, DYNC1LI1, DYNC1LI2, DYNC2H1, DYNC2I1, DYNC2I2, DYNC2LI1, DYNLL1, DYNLL2, DYNLRB1, DYNLRB2, DYNLT1, DYNLT2, DYNLT2B, DYNLT3, DYNLT4, DYNLT5, DYRK1A, DYRK1B,
DYRK2, DYRK3, DYRK4, DYSF, DZANK1, DZIP1, DZIP1L, DZIP3, E2F1, E2F2, E2F3, E2F4, E2F5, E2F6, E2F7, E2F8, E4F1, EAF1, EAF2, EAPP, EARS2, EBAG9, EBF1, EBF2, EBF3,
EBF4, EBI3, EBLN1, EBNA1BP2, EBP, EBPL, ECD, ECE1, ECE2, ECEL1, ECH1, ECHDC1, ECHDC2, ECHS1, ECI1, ECI2, ECM1, ECPAS, ECRG4, ECSIT, ECT2, EDA, EDA2R, EDAR, EDARADD,
EDC3, EDC4, EDEM1, EDEM2, EDEM3, EDF1, EDIL3, EDN1, EDNRB, EDRF1, EEA1, EED, EEF1A1, EEF1A2, EEF1AKMT1, EEF1AKMT2, EEF1AKMT3, EEF1AKMT4, EEF1AKMT4-ECE2, EEF1B2, EEF1D, EEF1E1, EEF1E1-BLOC1S5, EEF1G, EEF2,
EEF2K, EEF2KMT, EEFSEC, EEIG1, EEIG2, EEPD1, EFCAB10, EFCAB11, EFCAB12, EFCAB13, EFCAB14, EFCAB3, EFCAB5, EFCAB6, EFCAB7, EFEMP1, EFEMP2, EFHB, EFHC1, EFHD1, EFHD2, EFL1, EFNA1, EFNA3, EFNA4,
EFNA5, EFNB1, EFNB2, EFR3A, EFR3B, EFTUD2, EGFL7, EGFL8, EGFLAM, EGFR, EGLN1, EGLN2, EGLN3, EGR1, EGR2, EGR3, EHBP1, EHBP1L1, EHD1, EHD2, EHD3, EHD4, EHF, EHHADH, EHMT1,
EHMT2, EI24, EID1, EID2, EID2B, EID3, EIF1, EIF1AD, EIF1AX, EIF1AY, EIF1B, EIF2A, EIF2AK1, EIF2AK2, EIF2AK3, EIF2AK4, EIF2B1, EIF2B2, EIF2B3, EIF2B4, EIF2B5, EIF2D, EIF2S1, EIF2S2, EIF2S3,
EIF3A, EIF3B, EIF3D, EIF3E, EIF3F, EIF3G, EIF3H, EIF3I, EIF3J, EIF3K, EIF3L, EIF3M, EIF4A1, EIF4A2, EIF4A3, EIF4B, EIF4E, EIF4E1B, EIF4E2, EIF4E3, EIF4EBP1, EIF4EBP2, EIF4EBP3, EIF4ENIF1, EIF4G1,
EIF4G2, EIF4G3, EIF4H, EIF5, EIF5A, EIF5A2, EIF5B, EIF6, EIPR1, ELAC1, ELAC2, ELANE, ELAPOR1, ELAPOR2, ELAVL1, ELAVL2, ELF1, ELF2, ELF3, ELF4, ELK1, ELK3, ELK4, ELL, ELL2,
ELL3, ELMO1, ELMO2, ELMOD1, ELMOD2, ELMOD3, ELN, ELOA, ELOB, ELOC, ELOF1, ELOVL1, ELOVL2, ELOVL3, ELOVL4, ELOVL5, ELOVL6, ELOVL7, ELP1, ELP2, ELP3, ELP4, ELP5, ELP6, EMB,
EMC1, EMC10, EMC2, EMC3, EMC4, EMC6, EMC7, EMC8, EMC9, EMD, EME1, EME2, EMG1, EMID1, EMILIN1, EMILIN2, EML1, EML2, EML3, EML4, EML5, EML6, EMP1, EMP2, EMP3,
EMSY, EMX1, EN1, EN2, ENAH, ENC1, ENDOD1, ENDOG, ENDOU, ENDOV, ENG, ENGASE, ENHO, ENKD1, ENKUR, ENO1, ENO3, ENO4, ENOPH1, ENOSF1, ENOX1, ENOX2, ENPP1, ENPP2, ENPP3,
ENPP4, ENPP5, ENPP7, ENSA, ENTPD2, ENTPD4, ENTPD5, ENTPD6, ENTPD7, ENTPD8, ENTR1, ENTREP2, ENTREP3, ENY2, EOGT, EOLA1, EOLA2, EOMES, EP300, EP400, EP400P1, EPAS1, EPB41, EPB41L1, EPB41L2,
EPB41L3, EPB41L4A, EPB41L4B, EPB41L5, EPC1, EPC2, EPCAM, EPDR1, EPG5, EPHA1, EPHA10, EPHA2, EPHA3, EPHA4, EPHA5, EPHA6, EPHA7, EPHB1, EPHB2, EPHB3, EPHB4, EPHB6, EPHX1, EPHX2, EPHX4,
EPM2A, EPM2AIP1, EPN1, EPN2, EPOR, EPRS1, EPS15, EPS15L1, EPS8, EPS8L1, EPS8L2, EPS8L3, EPSTI1, ERAL1, ERAP1, ERAP2, ERBB2, ERBB3, ERBB4, ERBIN, ERC1, ERC2, ERCC1, ERCC2, ERCC3,
ERCC4, ERCC5, ERCC6, ERCC6L, ERCC6L2, ERCC8, EREG, ERF, ERFE, ERG, ERG28, ERGIC1, ERGIC2, ERGIC3, ERH, ERI1, ERI2, ERI3, ERICH1, ERICH3, ERICH6, ERLEC1, ERLIN1, ERLIN2, ERLN,
ERMAP, ERMARD, ERMN, ERMP1, ERN1, ERN2, ERO1A, ERO1B, ERP29, ERP44, ERRFI1, ERV3-1, ERVK3-1, ERVMER34-1, ERVW-1, ESAM, ESCO1, ESCO2, ESD, ESF1, ESPL1, ESPN, ESPNL, ESR1, ESR2,
ESRP1, ESRP2, ESRRA, ESRRG, ESS2, ESYT1, ESYT2, ESYT3, ETAA1, ETF1, ETFA, ETFB, ETFBKMT, ETFDH, ETFRF1, ETHE1, ETNK1, ETNK2, ETNPPL, ETS1, ETS2, ETV1, ETV2, ETV3, ETV4,
ETV5, ETV6, EVA1A, EVA1B, EVA1C, EVC, EVI2A, EVI2B, EVI5, EVI5L, EVL, EVPL, EVPLL, EWSR1, EXD1, EXD2, EXD3, EXO1, EXO5, EXOC1, EXOC2, EXOC3, EXOC3L1, EXOC3L2, EXOC3L4,
EXOC4, EXOC5, EXOC6, EXOC6B, EXOC7, EXOC8, EXOG, EXOSC1, EXOSC10, EXOSC2, EXOSC3, EXOSC4, EXOSC5, EXOSC6, EXOSC7, EXOSC8, EXOSC9, EXPH5, EXT1, EXT2, EXTL1, EXTL2, EXTL3, EYA1, EYA2,
EYA3, EYA4, EYS, EZH1, EZH2, EZR, F10, F11R, F12, F13A1, F2, F2R, F2RL1, F2RL3, F3, F5, F7, F8, FA2H, FAABTP, FAAH, FAAH2, FAAP100, FAAP20, FAAP24,
FABP1, FABP3, FABP5, FABP7, FADD, FADS1, FADS2, FADS3, FADS6, FAF1, FAF2, FAH, FAHD1, FAHD2A, FAIM, FAIM2, FAM107A, FAM107B, FAM110A, FAM110B, FAM111A, FAM111B, FAM114A1, FAM114A2, FAM117A,
FAM117B, FAM120A, FAM120AOS, FAM120B, FAM120C, FAM124A, FAM131A, FAM131C, FAM133A, FAM133B, FAM135A, FAM135B, FAM13A, FAM13B, FAM13C, FAM149A, FAM149B1, FAM151B, FAM156A, FAM161A, FAM161B, FAM162A, FAM167A, FAM167B, FAM168A,
FAM168B, FAM169A, FAM171A1, FAM171A2, FAM171B, FAM174A, FAM174B, FAM174C, FAM177A1, FAM178B, FAM182B, FAM184A, FAM185A, FAM186A, FAM187A, FAM193A, FAM193B, FAM194C, FAM199X, FAM204A, FAM209A, FAM20A, FAM20B, FAM20C, FAM216A,
FAM216B, FAM217A, FAM217B, FAM218A, FAM219A, FAM219B, FAM220A, FAM221A, FAM221B, FAM222A, FAM222B, FAM227A, FAM227B, FAM228B, FAM229B, FAM234A, FAM234B, FAM237A, FAM241A, FAM241B, FAM24B, FAM32A, FAM3A, FAM3C, FAM43A,
FAM43B, FAM47E, FAM50A, FAM50B, FAM53A, FAM53B, FAM53C, FAM76A, FAM76B, FAM78A, FAM78B, FAM81A, FAM86B1, FAM86B2, FAM86C1P, FAM89A, FAM89B, FAM8A1, FAM90A1, FAM91A1, FAN1, FANCA, FANCB, FANCC, FANCD2,
FANCE, FANCG, FANCI, FANCL, FANCM, FANK1, FAR1, FAR2, FARP1, FARP2, FARS2, FARSA, FARSB, FAS, FASN, FASTK, FASTKD1, FASTKD2, FASTKD3, FASTKD4, FASTKD5, FAT1, FAT2, FAT3, FAU,
FAXC, FAXDC2, FBF1, FBH1, FBL, FBLIM1, FBLL1, FBLN1, FBLN5, FBLN7, FBN1, FBN2, FBN3, FBRS, FBRSL1, FBXL12, FBXL13, FBXL14, FBXL15, FBXL16, FBXL17, FBXL18, FBXL19, FBXL2, FBXL20,
FBXL3, FBXL4, FBXL5, FBXL6, FBXL8, FBXL9P, FBXO10, FBXO11, FBXO15, FBXO16, FBXO17, FBXO2, FBXO21, FBXO22, FBXO24, FBXO25, FBXO27, FBXO28, FBXO3, FBXO30, FBXO31, FBXO32, FBXO33, FBXO34, FBXO36,
FBXO38, FBXO4, FBXO41, FBXO42, FBXO43, FBXO44, FBXO45, FBXO46, FBXO47, FBXO48, FBXO5, FBXO6, FBXO7, FBXO8, FBXO9, FBXW11, FBXW2, FBXW4, FBXW5, FBXW7, FBXW8, FBXW9, FCAMR, FCAR, FCER1G,
FCER2, FCF1, FCGR1A, FCGR1BP, FCGR2A, FCGRT, FCHO1, FCHO2, FCHSD1, FCHSD2, FCMR, FCN1, FCRL1, FCRL4, FCRL5, FCRL6, FCRLA, FCRLB, FCSK, FDFT1, FDPS, FDX1, FDX2, FDXACB1, FDXR,
FECH, FEM1A, FEM1B, FEM1C, FEN1, FER, FER1L5, FERMT1, FERMT2, FERMT3, FERRY3, FES, FEZ1, FEZ2, FFAR2, FFAR3, FFAR4, FGA, FGD2, FGD3, FGD4, FGD5, FGD6, FGF1, FGF11,
FGF14, FGF18, FGF2, FGF20, FGF21, FGF23, FGF5, FGF6, FGF8, FGF9, FGFBP2, FGFBP3, FGFR1, FGFR1OP2, FGFR2, FGFR3, FGFR4, FGFRL1, FGGY, FGR, FH, FHAD1, FHDC1, FHIP1A, FHIP1B,
FHIP2A, FHIP2B, FHIT, FHL1, FHL2, FHL3, FHOD1, FHOD3, FIBCD1, FIBP, FICD, FIG4, FIGN, FIGNL1, FILIP1L, FIP1L1, FIRRM, FIS1, FITM2, FIZ1, FJX1, FKBP10, FKBP11, FKBP14, FKBP15,
FKBP1A, FKBP1B, FKBP2, FKBP3, FKBP4, FKBP5, FKBP7, FKBP8, FKBP9, FKBPL, FKRP, FKSG49, FKSG59, FKTN, FLACC1, FLAD1, FLCN, FLI1, FLII, FLNA, FLNB, FLNC, FLOT1, FLOT2, FLRT3,
FLT1, FLT3, FLT3LG, FLT4, FLVCR1, FLVCR2, FLYWCH1, FLYWCH2, FMC1, FMN1, FMN2, FMNL1, FMNL2, FMNL3, FMO1, FMO4, FMO5, FMR1, FN1, FN3K, FN3KRP, FNBP1, FNBP1L, FNBP4, FNDC1,
FNDC11, FNDC3A, FNDC3B, FNDC4, FNDC5, FNDC7, FNIP1, FNIP2, FNTA, FNTB, FOCAD, FOLR1, FOS, FOSB, FOSL1, FOSL2, FOXA1, FOXA3, FOXB2, FOXC1, FOXC2, FOXD1, FOXD3, FOXF1, FOXF2,
FOXH1, FOXI3, FOXJ1, FOXJ2, FOXJ3, FOXK1, FOXK2, FOXL1, FOXM1, FOXN2, FOXN3, FOXN4, FOXO1, FOXO3, FOXO4, FOXO6, FOXP1, FOXP2, FOXP4, FOXRED1, FOXRED2, FPGS, FPGT, FPR1, FPR2,
FRA10AC1, FRAS1, FRAT1, FRAT2, FREM2, FREY1, FRG1, FRK, FRMD1, FRMD3, FRMD4A, FRMD4B, FRMD5, FRMD6, FRMD8, FRRS1, FRRS1L, FRS2, FRS3, FRY, FRYL, FSAF1, FSBP, FSCN1, FSD1,
FSD1L, FSD2, FSIP1, FSIP2, FST, FSTL3, FSTL4, FSTL5, FTCD, FTCDNL1, FTH1, FTL, FTO, FTSJ1, FTSJ3, FUBP1, FUBP3, FUCA1, FUCA2, FUNDC1, FUNDC2, FUOM, FURIN, FUS, FUT1,
FUT3, FUT6, FUT8, FUZ, FXN, FXR1, FXR2, FXYD1, FXYD2, FXYD3, FXYD5, FXYD6, FXYD7, FYB1, FYCO1, FYN, FYRD1, FYTTD1, FZD1, FZD10, FZD2, FZD3, FZD4, FZD5, FZD6,
FZD7, FZD8, FZD9, FZR1, G0S2, G2E3, G3BP1, G3BP2, G6PC3, G6PD, GAA, GAB1, GAB2, GABARAP, GABARAPL1, GABARAPL2, GABBR1, GABBR2, GABPA, GABPB1, GABPB2, GABRA1, GABRA3, GABRA6, GABRB1,
GABRB2, GABRB3, GABRE, GAD1, GADD45A, GADD45B, GADD45GIP1, GADL1, GAGE13, GAK, GAL, GAL3ST1, GAL3ST4, GALC, GALE, GALK1, GALK2, GALM, GALNS, GALNT1, GALNT10, GALNT11, GALNT12, GALNT13, GALNT14,
GALNT17, GALNT18, GALNT2, GALNT3, GALNT4, GALNT6, GALNT7, GALNT8, GALNT9, GALNTL6, GALT, GAMT, GAN, GANAB, GANC, GAPDH, GAPT, GAPVD1, GAR1, GAREM1, GARIN1B, GARIN5A, GARNL3, GARRE1, GARS1,
GART, GAS1, GAS2, GAS2L1, GAS2L3, GAS6, GAS7, GASK1A, GASK1B, GATA2, GATA3, GATA4, GATA6, GATAD1, GATAD2A, GATAD2B, GATB, GATC, GATD1, GATD3B, GATM, GBA1, GBA2, GBE1, GBF1,
GBGT1, GBP1, GBP2, GBP3, GBP5, GBX1, GBX2, GCA, GCAT, GCC1, GCC2, GCDH, GCFC2, GCH1, GCHFR, GCKR, GCLC, GCLM, GCN1, GCNT1, GCNT2, GCNT3, GCSAM, GCSAML, GCSH,
GDA, GDAP1, GDAP1L1, GDAP2, GDE1, GDF10, GDF11, GDF15, GDF5, GDF6, GDF9, GDI1, GDI2, GDNF, GDPD1, GDPD3, GDPD5, GDPGP1, GEM, GEMIN2, GEMIN4, GEMIN5, GEMIN6, GEMIN7, GEMIN8,
GEN1, GET1, GET3, GET4, GFAP, GFER, GFI1, GFI1B, GFM1, GFM2, GFOD1, GFOD2, GFPT1, GFPT2, GFRA2, GFUS, GFY, GGA1, GGA2, GGA3, GGACT, GGCT, GGCX, GGH, GGN,
GGNBP2, GGPS1, GGT1, GGT5, GGT7, GH1, GHDC, GHITM, GHR, GHRHR, GHRL, GID4, GID8, GIGYF2, GIMAP1, GIMAP1-GIMAP5, GIMAP2, GIMAP4, GIMAP5, GIMAP6, GIN1, GINM1, GINS1, GINS2, GINS3,
GINS4, GIPC1, GIPC2, GIPC3, GIPR, GIT1, GIT2, GJA3, GJB1, GJB2, GJB3, GJC1, GJC2, GJC3, GK, GK5, GKAP1, GLA, GLB1, GLB1L, GLB1L2, GLB1L3, GLCCI1, GLCE, GLDC,
GLE1, GLG1, GLI1, GLI2, GLI3, GLI4, GLIPR1, GLIPR1L1, GLIPR1L2, GLIPR2, GLIS1, GLIS2, GLIS3, GLMN, GLMP, GLO1, GLOD4, GLRA1, GLRA2, GLRA3, GLRB, GLRX, GLRX2, GLRX3, GLRX5,
GLS, GLS2, GLT8D1, GLT8D2, GLTP, GLTPD2, GLUD1, GLUL, GLYATL1, GLYATL2, GLYCTK, GLYR1, GM2A, GMCL1, GMDS, GMEB1, GMEB2, GMFB, GMFG, GMNC, GMNN, GMPPA, GMPPB, GMPR, GMPR2,
GMPS, GNA11, GNA12, GNA13, GNA14, GNAI1, GNAI2, GNAI3, GNAL, GNAO1, GNAQ, GNAS, GNAT1, GNAT2, GNAZ, GNB1, GNB1L, GNB2, GNB3, GNB4, GNB5, GNE, GNG10, GNG11, GNG12,
GNG2, GNG4, GNG5, GNG7, GNGT1, GNGT2, GNL1, GNL2, GNL3, GNL3L, GNPAT, GNPDA1, GNPDA2, GNPNAT1, GNPTAB, GNPTG, GNS, GOLGA1, GOLGA2, GOLGA3, GOLGA4, GOLGA5, GOLGA6L2, GOLGA6L7, GOLGA7,
GOLGA7B, GOLGA8A, GOLGA8B, GOLGA8M, GOLGB1, GOLIM4, GOLM1, GOLM2, GOLPH3, GOLPH3L, GOLT1A, GOLT1B, GON4L, GON7, GOPC, GORAB, GORASP1, GORASP2, GOSR1, GOSR2, GOT1, GOT2, GP1BB, GP6, GP9,
GPA33, GPAA1, GPALPP1, GPAM, GPANK1, GPAT3, GPAT4, GPATCH11, GPATCH2, GPATCH2L, GPATCH3, GPATCH4, GPATCH8, GPBP1, GPBP1L1, GPC1, GPC2, GPC3, GPC4, GPC5, GPC6, GPCPD1, GPD1, GPD1L, GPD2,
GPER1, GPHN, GPHRA, GPHRB, GPI, GPIHBP1, GPKOW, GPLD1, GPM6A, GPM6B, GPN1, GPN2, GPN3, GPNMB, GPR107, GPR108, GPR132, GPR137, GPR137B, GPR137C, GPR141, GPR143, GPR146, GPR153, GPR155,
GPR157, GPR158, GPR160, GPR161, GPR162, GPR17, GPR173, GPR176, GPR18, GPR180, GPR183, GPR19, GPR20, GPR21, GPR27, GPR3, GPR35, GPR37, GPR39, GPR55, GPR6, GPR63, GPR65, GPR78, GPR84,
GPR85, GPR87, GPRASP3, GPRC5A, GPRC5B, GPRC5C, GPRIN1, GPRIN2, GPRIN3, GPS1, GPS2, GPSM1, GPSM2, GPSM3, GPT, GPT2, GPX1, GPX4, GPX5, GPX7, GPX8, GRAMD1A, GRAMD1B, GRAMD1C, GRAMD2A,
GRAMD2B, GRAMD4, GRAP2, GRB10, GRB14, GRB2, GRB7, GREB1, GREB1L, GRHL1, GRHL2, GRHL3, GRHPR, GRIA2, GRID2, GRID2IP, GRIFIN, GRIK4, GRIK5, GRIN1, GRIN2A, GRIN2C, GRIN3B, GRINA, GRIP1,
GRIP2, GRIPAP1, GRK2, GRK3, GRK4, GRK5, GRK6, GRM1, GRM2, GRM3, GRM4, GRM8, GRN, GRP, GRPEL1, GRPEL2, GRPR, GRSF1, GRTP1, GRWD1, GSAP, GSDMA, GSDMD, GSDME, GSE1,
GSK3A, GSK3B, GSKIP, GSN, GSPT1, GSR, GSS, GSTA4, GSTCD, GSTK1, GSTM1, GSTM2, GSTM3, GSTM4, GSTO1, GSTO2, GSTP1, GSTZ1, GSX1, GTF2A1, GTF2A2, GTF2B, GTF2E1, GTF2E2, GTF2F1,
GTF2F2, GTF2H1, GTF2H2C, GTF2H3, GTF2H4, GTF2H5, GTF2I, GTF2IRD1, GTF2IRD2B, GTF3A, GTF3C1, GTF3C2, GTF3C3, GTF3C4, GTF3C5, GTF3C6, GTPBP1, GTPBP10, GTPBP2, GTPBP3, GTPBP4, GTPBP6, GTPBP8, GTSE1, GTSF1,
GTSF1L, GUCD1, GUCY1A1, GUCY1A2, GUCY1B1, GUCY2D, GUF1, GUK1, GULP1, GUSB, GVQW3, GXYLT1, GXYLT2, GYG1, GYG2, GYPC, GYS1, GZF1, GZMA, GZMM, H1-0, H1-1, H1-10, H1-2, H1-3,
H1-4, H1-5, H2AC11, H2AC12, H2AC14, H2AC18, H2AC20, H2AC21, H2AC25, H2AC4, H2AC6, H2AC7, H2AJ, H2AX, H2AZ1, H2AZ2, H2BC11, H2BC12, H2BC13, H2BC14, H2BC15, H2BC17, H2BC18, H2BC21, H2BC26,
H2BC3, H2BC4, H2BC5, H2BC9, H3-3A, H3C1, H3C15, H4C1, H6PD, HAAO, HABP4, HACD1, HACD2, HACD3, HACE1, HACL1, HACL2, HADH, HADHA, HADHB, HAGH, HAGHL, HAL, HAND1, HAND2,
HAO2, HAP1, HAPLN1, HAPLN4, HAPSTR1, HARBI1, HARS1, HARS2, HAS2, HAS3, HASPIN, HAT1, HAUS1, HAUS2, HAUS3, HAUS4, HAUS5, HAUS6, HAUS7, HAUS8, HAVCR1, HAVCR2, HAX1, HBD, HBEGF,
HBP1, HBS1L, HCAR2, HCCS, HCFC1, HCFC1R1, HCFC2, HCK, HCLS1, HCN1, HCN2, HCN3, HCRT, HCRTR1, HCST, HDAC1, HDAC10, HDAC11, HDAC2, HDAC3, HDAC4, HDAC5, HDAC6, HDAC7, HDAC8,
HDAC9, HDDC3, HDGF, HDGFL2, HDGFL3, HDHD2, HDHD3, HDHD5, HDIP1, HDLBP, HDX, HEATR1, HEATR3, HEATR4, HEATR5A, HEATR5B, HEATR6, HEBP1, HEBP2, HECA, HECTD1, HECTD2, HECTD3, HECTD4, HECW1,
HECW2, HEG1, HELB, HELLS, HELQ, HELZ, HELZ2, HEMGN, HEMK1, HEMK2, HENMT1, HEPACAM2, HEPH, HEPHL1, HERC1, HERC2, HERC3, HERC4, HERC5, HERC6, HERPUD1, HERPUD2, HES1, HES2, HES4,
HES6, HEXA, HEXB, HEXD, HEXIM1, HEXIM2, HEY1, HEY2, HFM1, HGD, HGFAC, HGH1, HGS, HGSNAT, HHAT, HHATL, HHEX, HHIP, HHIPL2, HIBADH, HIBCH, HIC1, HID1, HIF1A, HIF1AN,
HIF3A, HIGD1A, HIGD2A, HIGD2B, HIKESHI, HILPDA, HINFP, HINT1, HINT2, HINT3, HIP1, HIP1R, HIPK1, HIPK2, HIPK3, HIRA, HIRIP3, HIVEP1, HIVEP2, HIVEP3, HJURP, HJV, HK1, HK2, HK3,
HLA-A, HLA-B, HLA-C, HLA-DMA, HLA-DMB, HLA-DOA, HLA-DPA1, HLA-DPB1, HLA-DRA, HLA-DRB1, HLA-DRB5, HLA-F, HLCS, HLF, HLTF, HLX, HM13, HMBOX1, HMBS, HMCES, HMCN1, HMCN2, HMG20A, HMG20B, HMGA1,
HMGA2, HMGB1, HMGB2, HMGB3, HMGCL, HMGCR, HMGCS1, HMGCS2, HMGN1, HMGN2, HMGN3, HMGN4, HMGN5, HMGXB3, HMGXB4, HMMR, HMOX1, HMOX2, HMSD, HMX1, HMX2, HMX3, HNF1A, HNF4A, HNF4G,
HNMT, HNRNPA0, HNRNPA1, HNRNPA1L2, HNRNPA2B1, HNRNPA3, HNRNPAB, HNRNPC, HNRNPD, HNRNPDL, HNRNPF, HNRNPH1, HNRNPH2, HNRNPH3, HNRNPK, HNRNPL, HNRNPLL, HNRNPM, HNRNPR, HNRNPU, HNRNPUL1, HNRNPUL2, HNRNPUL2-BSCL2, HOGA1, HOMER1,
HOMER2, HOMER3, HOMEZ, HOOK1, HOOK2, HOOK3, HORMAD1, HORMAD2, HOXA1, HOXA10, HOXA11, HOXA13, HOXA3, HOXA4, HOXA5, HOXA6, HOXA7, HOXA9, HOXB13, HOXB2, HOXB3, HOXB4, HOXB5, HOXB6, HOXB7,
HOXB9, HOXC10, HOXC11, HOXC13, HOXC4, HOXC5, HOXC6, HOXC9, HOXD1, HOXD11, HOXD3, HOXD8, HOXD9, HP, HP1BP3, HPCA, HPCAL1, HPCAL4, HPDL, HPF1, HPGD, HPN, HPRT1, HPS1, HPS3,
HPS4, HPS5, HPS6, HPSE, HPX, HR, HRAS, HRC, HRCT1, HRH1, HRH2, HRH3, HRK, HROB, HS1BP3, HS2ST1, HS3ST2, HS3ST3A1, HS3ST3B1, HS3ST5, HS6ST1, HSBP1, HSBP1L1, HSCB, HSD11B1,
HSD11B1L, HSD11B2, HSD17B1, HSD17B10, HSD17B11, HSD17B12, HSD17B14, HSD17B2, HSD17B3, HSD17B4, HSD17B6, HSD17B7, HSD17B8, HSD3B1, HSD3B7, HSDL1, HSDL2, HSF1, HSF2, HSF2BP, HSF4, HSH2D, HSP90AA1, HSP90AB1, HSP90B1,
HSPA12A, HSPA13, HSPA14, HSPA1A, HSPA1B, HSPA1L, HSPA2, HSPA4, HSPA4L, HSPA5, HSPA6, HSPA8, HSPA9, HSPB1, HSPB2, HSPB2-C11orf52, HSPB3, HSPB6, HSPB7, HSPB8, HSPB9, HSPBAP1, HSPBP1, HSPD1, HSPE1,
HSPE1-MOB4, HSPG2, HSPH1, HTATIP2, HTATSF1, HTD2, HTR1A, HTR1D, HTR2A, HTR3A, HTR3D, HTR5A, HTR6, HTR7, HTRA1, HTRA2, HTRA3, HTT, HUNK, HUS1, HUWE1, HVCN1, HYAL2, HYAL3, HYCC1,
HYCC2, HYI, HYKK, HYLS1, HYOU1, HYPK, IAH1, IARS1, IARS2, IBA57, IBTK, ICA1, ICA1L, ICAM1, ICAM2, ICAM3, ICAM4, ICAM5, ICE1, ICE2, ICMT, ID1, ID2, ID3, ID4,
IDE, IDH1, IDH2, IDH3A, IDH3B, IDH3G, IDI1, IDNK, IDO1, IDS, IDUA, IER2, IER3, IER3IP1, IER5, IER5L, IFFO1, IFFO2, IFI16, IFI27, IFI27L1, IFI27L2, IFI30, IFI35, IFI6,
IFIH1, IFIT1, IFIT2, IFIT3, IFIT5, IFITM1, IFITM2, IFITM3, IFNA2, IFNAR1, IFNAR2, IFNGR1, IFNGR2, IFNLR1, IFRD1, IFRD2, IFT122, IFT140, IFT172, IFT20, IFT22, IFT25, IFT27, IFT38, IFT43,
IFT46, IFT52, IFT54, IFT56, IFT57, IFT70A, IFT70B, IFT74, IFT80, IFT81, IFT88, IFTAP, IGBP1, IGDCC3, IGDCC4, IGF1, IGF1R, IGF2BP1, IGF2BP2, IGF2BP3, IGF2R, IGFBP1, IGFBP2, IGFBP4, IGFBP5,
IGFBP6, IGFBP7, IGFBPL1, IGFL3, IGFL4, IGFLR1, IGFN1, IGHD6-13, IGHJ6, IGHMBP2, IGHV1-69D, IGHV4-30-2, IGHV7-81, IGKC, IGKV1-27, IGKV1D-17, IGKV1D-8, IGKV1OR2-108, IGKV3D-7, IGKV4-1, IGKV6D-41, IGLC7, IGLJ1, IGLJ5, IGLJ7,
IGLV1-36, IGLV1-44, IGLV1-47, IGLV1-51, IGLV11-55, IGLV2-33, IGLV2-8, IGLV3-19, IGLV3-21, IGLV3-22, IGLV3-25, IGLV3-27, IGLV3-32, IGLV3-9, IGLV4-69, IGLV5-37, IGLV6-57, IGLV7-43, IGLV7-46, IGSF1, IGSF10, IGSF11, IGSF23, IGSF3, IGSF8,
IGSF9, IGSF9B, IHH, IK, IKBIP, IKBKB, IKBKE, IKBKG, IKZF1, IKZF2, IKZF3, IKZF4, IKZF5, IL10, IL10RA, IL10RB, IL11, IL11RA, IL12A, IL12B, IL12RB1, IL13RA1, IL13RA2, IL15, IL15RA,
IL16, IL17C, IL17D, IL17RA, IL17RB, IL17RC, IL17RD, IL18R1, IL18RAP, IL19, IL1A, IL1B, IL1R1, IL1RAP, IL1RN, IL20RB, IL21R, IL23A, IL27, IL27RA, IL2RA, IL2RB, IL2RG, IL31RA, IL32,
IL33, IL33R, IL34, IL36G, IL3RA, IL40, IL4I1, IL4R, IL5, IL5RA, IL6, IL6R, IL6ST, IL7, IL7R, ILDR1, ILDR2, ILF2, ILF3, ILK, ILKAP, ILRUN, IMMP1L, IMMP2L, IMMT,
IMP3, IMP4, IMPA1, IMPA2, IMPACT, IMPDH1, IMPDH2, IMPG1, INAFM1, INAVA, INCA1, INCENP, INF2, ING1, ING2, ING3, ING4, ING5, INHA, INHBA, INHBE, INIP, INKA1, INKA2, INMT,
INMT-MINDY4, INO80, INO80B, INO80B-WBP1, INO80C, INO80D, INO80E, INPP1, INPP4A, INPP4B, INPP5A, INPP5B, INPP5D, INPP5E, INPP5F, INPP5K, INPPL1, INSIG1, INSIG2, INSL4, INSL6, INSM1, INSM2, INSR, INSYN1,
INSYN2A, INSYN2B, INTS1, INTS10, INTS11, INTS12, INTS13, INTS14, INTS15, INTS2, INTS3, INTS4, INTS5, INTS6, INTS6L, INTS7, INTS8, INTS9, INTU, INVS, IP6K1, IP6K2, IPCEF1, IPMK, IPO11,
IPO13, IPO4, IPO5, IPO7, IPO8, IPO9, IPPK, IQANK1, IQCB1, IQCC, IQCE, IQCF3, IQCH, IQCK, IQCN, IQGAP1, IQGAP2, IQGAP3, IQSEC1, IQSEC2, IQSEC3, IQUB, IRAG1, IRAG2, IRAK1,
IRAK1BP1, IRAK2, IRAK3, IRAK4, IREB2, IRF1, IRF2, IRF2BP1, IRF2BP2, IRF2BPL, IRF3, IRF4, IRF5, IRF6, IRF7, IRF8, IRF9, IRGQ, IRS1, IRS2, IRX3, IRX4, IRX5, ISCA1, ISCA2

Transcription factor: KMT2B (lysine methyltransferase 2B)
